Organism: Mus musculus
Source: singleCellBase
Tissue: Pancreas

Markers, PMID 30283141 (2):
Hnf1b, Krt19

Markers, PMID 30737258 (1):
Cre recombinase

Markers, PMID 31160421 (3):
- Anxa2 (annexin A2)
- Bicc1 (BicC family RNA binding protein 1)
- Sox9 (SRY (sex determining region Y)-box 9)

Markers, PMID 31335328 (2):
- Krt18 (keratin 18)
- Sox9 (SRY (sex determining region Y)-box 9)

Markers, PMID 32908137 (1):
Dclk1

Cell type: Ductal cells, Pancreas
Papers: Single-cell transcriptomics of 20 Mouse organs creates a Tabula Muris | Defining multistep cell fate decision pathways during pancreatic development at single-cell resolution | Comprehensive single cell mRNA profiling reveals a detailed roadmap for pancreatic endocrinogenesis | Cellular heterogeneity during Mouse pancreatic ductal adenocarcinoma progression at single-cell resolution | Single-cell transcriptomes of pancreatic preinvasive lesions and cancer reveal acinar metaplastic cells heterogeneity
